GO term: mesenchymal cell differentiation involved in bone development
Species: Rattus norvegicus
Database: Gene Ontology annotations
Description: The process in which relatively unspecialized cells acquire specialized structural and/or functional features that characterize the mesenchymal cells of bone as it progresses from its formation to the mature state.
Identifier: GO:1901706
Parent terms: is a mesenchymal cell differentiation; part of bone development
Aspect: biological process
Evidence codes: IMP mutant phenotype; ISO sequence orthology

Genes annotated directly (4):
- Ext1 (exostosin glycosyltransferase 1): acts upstream of or within, ISO
- Mir222 (microRNA 222): involved in, IMP PMID:31691506
- Ranbp3l (RAN binding protein 3-like): involved in, ISO
- Timp3 (TIMP metallopeptidase inhibitor 3): involved in, IMP PMID:31691506
